regulation of developmental process
Rattus norvegicus, Gene Ontology annotations

Any process that modulates the frequency, rate or extent of development, the biological process whose specific outcome is the progression of a multicellular organism over time from an initial condition (e.g. a zygote, or a young adult) to a later condition (e.g. a multicellular animal or an aged adult).

Identifier: GO:0050793
Parent terms: is a regulation of biological process
Regulates: regulates developmental process
Child terms with annotated genes: regulation of cell fate commitment (35); regulation of anatomical structure morphogenesis (975); regulation of development, heterochronic (14); regulation of cell differentiation (1809); regulation of epidermis development (75); regulation of retinal cell programmed cell death (7); regulation of muscle organ development (55); regulation of developmental growth (420); regulation of hair follicle maturation (8); regulation of dendrite development (152); negative regulation of developmental process (1120); positive regulation of developmental process (1563); regulation of dendritic spine development (94); regulation of neural retina development (3); regulation of dermatome development (4); regulation of sclerotome development (1); regulation of neuron projection regeneration (49); regulation of synapse maturation (34); regulation of kidney development (37); regulation of blastocyst development (4); regulation of bone trabecula formation (4); regulation of cardiac chamber formation (1); regulation of muscle tissue development (51); regulation of retina development in camera-type eye (1); regulation of adipose tissue development (25); regulation of cardiac ventricle development (1); regulation of lung alveolus development (2); regulation of apoptotic process involved in development (15); regulation of vascular associated smooth muscle cell dedifferentiation (6); regulation of mesoderm formation (2); regulation of cell fate determination (1); regulation of gonad development (20); regulation of multicellular organismal development (1656); regulation of stem cell population maintenance (39); regulation of myotome development (1); regulation of blood microparticle formation (4); regulation of ovarian follicle development (8); regulation of mesoderm development (9); regulation of ectoderm development (4); regulation of anterior head development (2)
Aspect: biological process
Further genes annotated only to more specific terms: 2722
Evidence codes: IEA electronic annotation; ISO sequence orthology

Genes annotated directly (1):
- Cenpe (centromere protein E): involved in, ISO

Genes annotated directly: involved in, IEA (22):
- Acvr1 (activin A receptor type 1)
- Adgrv1 (adhesion G protein-coupled receptor V1)
- Fat4 (FAT atypical cadherin 4)
- Fgf3 (fibroblast growth factor 3)
- Flt3 (Fms related receptor tyrosine kinase 3)
- Fmr1 (fragile X messenger ribonucleoprotein 1)
- Gata2 (GATA binding protein 2)
- Gata3 (GATA binding protein 3)
- Grn (granulin precursor)
- Hif1an (hypoxia inducible factor 1 subunit alpha inhibitor)
- Itgb1 (integrin subunit beta 1)
- Itgb3 (integrin subunit beta 3)
- Kit (KIT proto-oncogene receptor tyrosine kinase)
- Lmo4 (LIM domain only 4)
- Nf1 (neurofibromin 1)
- Notch1 (notch receptor 1)
- Notch2 (notch receptor 2)
- Notch3 (notch receptor 3)
- Notch4 (notch receptor 4)
- Tnf (tumor necrosis factor)
- Tnfrsf1a (TNF receptor superfamily member 1A)
- Vps35 (VPS35 retromer complex component)
